microRNA set: Dusp8
Species: Mus musculus
Database: miEAA, NPInter mature

microRNAs (6):
- mmu-miR-24-1-5p
- mmu-miR-6361
- mmu-miR-6413
- mmu-miR-5124b
- mmu-miR-6369
- mmu-miR-6410
